Set: PMC3639270-pone.0061547.s007.xlsx-Novel Up Under ivt-Unnamed 1
Species: Homo sapiens
Database: Enrichr library Rummagene signatures
Study: PMC3639270
Set type: gene sets mined from supplementary tables of open-access papers
Resource: https://rummagene.com/

Labelled up (358):
DBNL LGALS9C AKAP8L FEZ1 MYH9 ITM2B LGALS9 FZR1 TBC1D32 RUVBL1 COL5A2 PPP1CA SERPING1 FAM117B P4HA3 NADSYN1 LUC7L FKBP7 CAV1 GPR143 HINT2 NCAPD2 PES1 CAPZB VPS41
SPPL2A PSMC2 MCRS1 PHGDH TRMO CCDC61 GALT RBM5 PRELID1 HSP90B2P CAVIN2 ZW10 SUGT1 GCHFR AK1 ANGPTL2 TUBB4B COG1 LAMTOR4 COG5 HMGN3 IK TTK NAA10 CREB3
TOMM34 GNL3 PGAM4 SEPTIN8 KLC4 FMOD SYNE1 LAPTM4A ADAM17 PDIA5 ATP1A2 NDUFB11 VLDLR NUCB1 EPRS1 CMTM7 RPL3 CDO1 ATP6V1E1 PEPD FIBP TLE1 RPLP2 JAGN1 TMSB10
CXXC5 UBE2N MAML1 CPT2 LONRF3 SLC25A1 ARPP19 CCNY TOR4A EFNA1 PTH1R HMGB1 PKD2 CAPG NDUFS2 PHF11 RPS20 CCDC59 JMY POMT1 MDN1 SPATS2L CDK11B PBXIP1 PLLP
HSP90B1 HTRA1 SAFB2 CAMK1 ENO3 COPB2 LGALS9B PAM PLEKHG2 UBE2NL PREB RPN1 TSPO CCDC107 TACC1 SUCLG1 HTRA2 HRC AKIRIN2 BUD13 MTCH1 CHAF1A TALDO1 DNAJC21 GRAMD1A
ANPEP EIF4A3 PGBD1 UBE4A POLR3D PMPCB CCL2 TMED9 KRTCAP2 CHMP6 ADAM10 ATP9A DNAJC10 PPIG REEP4 NARS1 PPA1 TOP2B SPATA7 MYO1B ANXA5 SLC25A20 CFL1 SIN3A NDUFA12
RANBP1 IFRD1 CCDC3 NCAM1 WDR24 ZBTB44 SUCLG2 SRSF7 NOL8 CASC3 RAE1 NFKBIL1 PNPLA2 WFDC3 ARGLU1 PLCE1 CCNB2 SEMA3D GAPDH FDPS PSMC1 KIF3A EIF5AL1 ENSA GLRX3
HNRNPH1 SNRNP200 CSTF1 USP8 RNF25 IFT140 SLC35B1 CAV2 PLP2 MDK CTSA CARS1 SLC7A10 MRTO4 PFN1 TRIP11 GATC SEC14L1 MPND STUB1 H2AZ2 PIH1D1 SPTAN1 SEL1L LIN7A
ATP6V1F PMEPA1 PARD3 GRB10 HNRNPD NAXE MAP3K4 ATF7IP FNDC1 CD2BP2 DECR2 SLC25A5 ANXA6 EXOC2 P4HA1 RPS8 FDXR LMF1 TPM1 FOCAD WDR45 TCP1 RNASEH2C TUT7 FAM32A
GATM PTP4A2 PSMC3 IL11RA RAI14 DYNLT3 DCAF8 NDUFB8 POSTN NELFE XPNPEP1 FST SF3A3 CREB5 ISLR PDLIM3 DDX21 EGFL7 SLU7 GLRX5 TMEM98 CEP290 P3H4 MRPL14 FGD1
PKIA PLPP3 SMARCB1 PEAR1 TAX1BP3 TSG101 LAMB2 VCP CTNNA1 DLD BCAP31 COX6B1 ELOF1 EIF5A NUP43 YME1L1 ATP5MJ MICU1 EFTUD2 TSEN34 BANF1 SF3B4 HNRNPA0 P3H3 HMCES
SNRPD3 THRA EPS15 QSOX1 CDK11A NCLN PGBD2 NDUFB7 COL4A2 IDS POLR2I TRIR RPS2 POLD3 LRRC1 VTI1B TUBGCP2 LMO4 NUDCD3 DDOST NFATC2IP GATA6 ANXA4 MPPED2 ZNF672
FAM114A1 DEK VPS16 ACAT2 DHRS1 PGAM1 CCPG1 CTSH HSPD1 VEGFB PCIF1 MED14 PHF1 FUNDC2 RPL12 NES CIB2 NUBP2 LLPH RYR2 SCRN2 VKORC1 HYPK LAMTOR1 OCIAD1
PNKP EEF1G PITPNM1 RAB7A EIF3D NDUFA2 GFRA3 GTSE1 TLN1 SCD SPCS3 APLP2 SEMA6C ELOB H1-10 GPC6 CTSK ACADM MGP KPTN FADS3 GORASP2 STAT1 MIF SNX1
ROCK2 PARK7 IGHMBP2 PRCC UBXN4 PEBP1 MRPS2 DTNBP1
